Organism: Canis lupus familiaris
Source: Gene Ontology annotations
Aspect: biological process
Evidence codes: IEA electronic annotation

Genes annotated directly (2):
- APOE (apolipoprotein E): involved in, IEA
- CHRNA7 (cholinergic receptor nicotinic alpha 7 subunit): involved in, IEA

Further genes annotated to more specific terms (7):
- CLU (clusterin)
- CRYAB (crystallin alpha B)
- PFDN2 (prefoldin subunit 2)
- PFDN5 (prefoldin subunit 5)
- PSEN1 (presenilin 1)
- USP8 (ubiquitin specific peptidase 8)
- VBP1 (VHL binding protein 1)

GO term: regulation of amyloid fibril formation
Any process that modulates the frequency, rate or extent of amyloid fibril formation.
Identifier: GO:1905906
Parent terms: is a regulation of protein metabolic process; is a regulation of supramolecular fiber organization
Regulates: regulates amyloid fibril formation
Child terms with annotated genes: negative regulation of amyloid fibril formation (6); positive regulation of amyloid fibril formation (2)
